Phenotype: Hyperketonemia
Species: Homo sapiens
Database: Human Phenotype Ontology gene annotations
Description: An increase in the level of ketone bodies (acetoacetic acid, beta-hydroxybutyric acid, and acetone) in the blood.
Identifier: HP:0410175
Synonyms: Elevated circulating ketone body concentration; Increased level of ketone bodies in blood; Ketonemia
Parent terms: is a Ketosis

Genes with this phenotype in their diseases (6):
- COX6B1 (cytochrome c oxidase subunit 6B1): mitochondrial complex IV deficiency, nuclear type 7 (OMIM:619051, 1/1)
- GCDH (glutaryl-CoA dehydrogenase): glutaryl-CoA dehydrogenase deficiency (OMIM:231670)
- OXCT1 (3-oxoacid CoA-transferase 1): Succinyl-CoA:3-oxoacid CoA transferase deficiency (ORPHA:832, frequent)
- PHKA2 (phosphorylase kinase regulatory subunit alpha 2): Glycogen storage disease due to liver phosphorylase kinase deficiency (ORPHA:264580, frequent)
- PHKG2 (phosphorylase kinase catalytic subunit gamma 2): Glycogen storage disease due to liver phosphorylase kinase deficiency (ORPHA:264580, frequent)
- SLC37A4 (solute carrier family 37 member 4): glycogen storage disease Ib (OMIM:232240)
